Disease: autosomal dominant auditory neuropathy 3
Species: Homo sapiens
Database: Alliance of Genome Resources disease annotations
Description: An autosomal dominant nonsyndromic deafness characterized by progressive hearing loss with inability to discriminate speech but preserved sensitivity to sound, preservation of outer hair cell function and abnormal or absent auditory brainstem responses and that has material basis in heterozygous mutation in the TMEM43 gene on chromosome 3p25.1.
Identifier: DOID:0112373
Synonyms: AUNA3
Parent terms: is a autosomal dominant nonsyndromic deafness; is a Auditory Neuropathy
Evidence codes: IAGP association of genotype and phenotype

Associated genes (1):
- TMEM43 (transmembrane protein 43): implicated, IAGP
